atrial natriuretic factor
Homo sapiens, Harmonizome dataset GAD Gene-Disease Associations

disease cluster belonging to disease group cardiovascular (Genetic Association Database)

Set type: disease
Association: gene-disease associations curated from genetic association studies
Measurement: genetic association by data aggregation from genome-wide association and other genetic association studies

Genes (14):
- ARL6IP6 (ARF like GTPase 6 interacting protein 6)
- ATP10B (ATPase phospholipid transporting 10B (putative))
- B3GLCT (beta 3-glucosyltransferase)
- BMP8A (bone morphogenetic protein 8a)
- BMP8B (bone morphogenetic protein 8b)
- CYP2U1 (cytochrome P450 family 2 subfamily U member 1)
- DNER (delta/notch like EGF repeat containing)
- DRD2 (dopamine receptor D2)
- HDAC9 (histone deacetylase 9)
- MGAT5 (alpha-1,6-mannosylglycoprotein 6-beta-N-acetylglucosaminyltransferase)
- PRPF40A (pre-mRNA processing factor 40A)
- SLC37A1 (solute carrier family 37 member 1)
- TULP4 (TUB like protein 4)
- ZNF780B (zinc finger protein 780B)
